Gobionotothen gibberifrons: curated Gene Ontology annotations
Source: UniProt-GOA
Evidence codes: ISS sequence or structural similarity

removal of superoxide radicals (biological process, GO:0019430)
- mb (Myoglobin): involved in, ISS

sarcoplasm (cellular component, GO:0016528)
- mb: located in, ISS

L-lactate dehydrogenase (NAD+) activity (molecular function, GO:0004459)
- ldha (L-lactate dehydrogenase A chain): enables, ISS

nitrite reductase activity (molecular function, GO:0098809)
- mb: enables, ISS

oxygen carrier activity (molecular function, GO:0005344)
- mb: enables, ISS

peroxidase activity (molecular function, GO:0004601)
- mb: enables, ISS
